nemaline myopathy 11
Homo sapiens, Rat Genome Database disease ontology annotations

A nemaline myopathy characterized by onset of slowly progressive muscle weakness in the first decade of life that has material basis in homozygous or compound heterozygous mutation in the MYPN gene on chromosome 10q21.

Identifier: DOID:0110933
Synonyms: CMYO24; CMYP4; congenital myopathy 24; MYPN-related myopathy; NEM11; nemaline myopathy 11, autosomal recessive
Parent terms: is a autosomal recessive disease; is a nemaline myopathy
Evidence codes: IAGP association of genotype and phenotype; ISS sequence or structural similarity

Genes annotated directly (1):
- MYPN (myopalladin): IAGP from ClinVar; IAGP from OMIM; IAGP from ClinVar PMID:17576681; 7 more
